Factor: RB1 (RB transcriptional corepressor 1)
Organism: Homo sapiens
Source: GTRD 20.06 (part 3 of 4)
Method: at least one ChIP-seq meta-cluster of the factor in the promoter, -1000 to +100 bp from the transcription start site

Bound genes, continued:
IGSF3 IGSF9 IGSF9B IKBIP IKBKB-DT IKBKE IKBKG IKZF2 IKZF3 IKZF4 IKZF5 IL10RA IL11 IL11RA IL12A IL12B IL17RB IL17RC IL17RD IL18R1 IL1R1 IL1RAP IL20RA IL23A IL27RA
IL31RA IL32 IL34 IL40 IL4I1 IL4R IL5RA IL6R IL6ST IL6ST-DT ILDR2 ILF2 ILF3 ILF3-DT ILK ILKAP ILRUN ILRUN-AS1 IMMP1L IMMP2L IMMT IMP3 IMP4 IMPA2 IMPACT
IMPDH1 IMPDH2 IMPG1 INAFM1 INAFM2 INAVA INCA1 INCENP ING1 ING2 ING2-DT ING3 ING4 ING5 INIP INKA1 INKA2 INKA2-AS1 INMT INMT-MINDY4 INO80 INO80B INO80B-WBP1 INO80C INO80D
INO80E INPP4A INPP5A INPP5B INPP5F INPP5K INPPL1 INSIG1 INSIG1-DT INSM1 INSM2 INSR INSYN2B INTS1 INTS10 INTS11 INTS12 INTS14 INTS15 INTS2 INTS4 INTS5 INTS6 INTS6-AS1 INTS7
INTS8 INTU INVS IP6K1 IP6K2 IPO11 IPO13 IPO4 IPO5 IPO7 IPO8 IPO9 IPO9-AS1 IPPK IQANK1 IQCB1 IQCC IQCE IQCH IQCH-AS1 IQCK IQGAP1 IQGAP2 IQSEC1 IQSEC3
IRAG1-AS1 IRAK1 IRAK1BP1 IRAK4 IRF1 IRF2BP1 IRF2BP2 IRF2BPL IRF3 IRF7 IRF8 IRF9 IRGQ IRS2 IRX5 ISCA1 ISCU ISG15 ISG20L2 ISL2 ISLR2 ISOC1 ISOC2 IST1 ITCH
ITFG2-AS1 ITGA3 ITGA5 ITGA6 ITGA7 ITGA9 ITGAE ITGAV ITGB1 ITGB1-DT ITGB1BP1 ITGB2 ITGB3BP ITGB4 ITGB5 ITGB8 ITK ITLN2 ITM2C ITPK1 ITPKA ITPKC ITPR1 ITPR1-DT ITPR2
ITPR3 ITPRIPL1 ITSN1 ITSN2 IWS1 IZUMO1R IZUMO4 JADE1 JADE2 JADE3 JAG2 JAGN1 JAK1 JAK2 JAKMIP1 JAKMIP1-DT JAM3 JARID2 JARID2-AS1 JKAMP JMJD1C JMJD4 JMJD6 JMJD7 JMJD7-PLA2G4B
JMJD8 JMY JOSD1 JOSD2 JPT1 JPT2 JPX JRKL JSRP1 JTB JTB-DT JUN JUNB JUND JUP KANK1 KANK2 KANK3 KANSL1 KANSL1-AS1 KANSL1L KANSL2 KANSL3 KANTR KARS1
KASH5 KAT2A KAT2B KAT5 KAT6A KAT6B KAT7 KAT8 KATNA1 KATNAL1 KATNAL2 KATNB1 KATNBL1 KATNIP KAZALD1 KAZALD1-DT KAZN KBTBD11 KBTBD12 KBTBD2 KBTBD4 KBTBD6 KBTBD6-DT KBTBD7 KBTBD8
KCMF1 KCNAB2 KCNAB3 KCNB1 KCNC3 KCNG3 KCNH1 KCNH2 KCNH4 KCNH6 KCNIP2 KCNIP2-AS1 KCNIP3 KCNJ11 KCNJ2 KCNJ2-AS1 KCNJ5 KCNJ6 KCNK5 KCNMA1 KCNMB4 KCNQ1OT1 KCNQ2 KCNS2 KCNS3
KCNT1 KCP KCTD10 KCTD11 KCTD13 KCTD14 KCTD16 KCTD17 KCTD18 KCTD20 KCTD21 KCTD21-AS1 KCTD3 KCTD5 KCTD6 KCTD7 KCTD9 KDELR1 KDELR2 KDELR3 KDM1A KDM1B KDM2A KDM2B KDM3A
KDM3B KDM4B KDM4C KDM4D KDM5A KDM5C KDM6A KDM6B KDM7A KDM7A-DT KDM8 KDSR KDSR-DT KEAP1 KHDC1 KHDC4 KHDRBS1 KHDRBS3 KHK KHNYN KHSRP KIAA0040 KIAA0232 KIAA0319 KIAA0513
KIAA0586 KIAA0825 KIAA0930 KIAA1143 KIAA1191P2 KIAA1217 KIAA1328 KIAA1549 KIAA1586 KIAA1671 KIAA1958 KIAA2013 KIDINS220 KIF11 KIF13A KIF13B KIF14 KIF15 KIF16B KIF18A KIF18B KIF1B KIF1C KIF20B KIF21A
KIF22 KIF23 KIF23-AS1 KIF26A KIF27 KIF2A KIF2C KIF3B KIF3C KIF4A KIFAP3 KIFBP KIFC1 KIFC2 KIFC3 KIN KIRREL1 KIRREL2 KIRREL3 KIRREL3-AS3 KITLG KLC2 KLC4 KLF11 KLF13
KLF15 KLF16 KLF2 KLF2-DT KLF2P2 KLF4 KLF5 KLF6 KLF7 KLHDC2 KLHDC3 KLHDC4 KLHDC8B KLHL12 KLHL17 KLHL20 KLHL21 KLHL22 KLHL24 KLHL25 KLHL26 KLHL27 KLHL28 KLHL32 KLHL36
KLHL42 KLHL5 KLHL6-AS1 KLHL7 KLHL8 KLHL9 KLK2 KLRD1 KLRG1 KMO KMT2A KMT2B KMT2C KMT2E KMT5A KMT5B KMT5C KNL1 KNOP1 KNSTRN KNTC1 KPNA1 KPNA2 KPNA3 KPNA5
KPNA6 KPNB1 KPNB1-DT KPTN KRABD3 KRABD4 KRAS KREMEN1 KREMEN2 KRI1 KRR1 KRT10 KRT10-AS1 KRT8 KRT80 KRTAP4-2 KRTAP4-6 KRTAP5-AS1 KRTCAP2 KRTDAP KSR1 KXD1 KYAT1 KYAT3 L2HGDH
L3HYPDH L3MBTL1 L3MBTL2 LACTB LACTB2 LACTB2-AS1 LAMA3 LAMA4 LAMB1 LAMB2 LAMB3 LAMP1 LAMTOR1 LAMTOR2 LAMTOR4 LAMTOR5 LAMTOR5-AS1 LANCL1 LANCL2 LAPTM4A LARGE1 LARGE1-AS1 LARP1 LARP1B LARP4
LARP4B LARP7 LARS2 LAS1L LASP1 LATS1 LATS2 LAX1 LBH LBHD1 LBR LBX2 LCA5L LCDR LCE2A LCLAT1 LCMT1 LCMT1-AS1 LCOR LCORL LCP1 LDAF1 LDAH LDB1 LDC1P
LDHA LDHB LDLR LDLRAD3 LEF1-AS1 LEKR1 LEMD2 LEMD3 LENG8 LENG8-AS1 LEPR LEPROT LEPROTL1 LETM1 LETM2 LETMD1 LFNG LGALS1 LGALS3BP LGALS8 LGR4 LHFPL1 LHFPL2 LHFPL4 LHFPL5
LHFPL6 LHPP LHX2 LIAS LIAT1 LIFR LIG1 LIG3 LIG4 LIMCH1 LIMD1 LIMK1 LIMK2 LIMS1 LIMS2 LIN28B-AS1 LIN52 LIN54 LIN7B LIN9 LINC00114 LINC00240 LINC00327 LINC00339 LINC00460
LINC00471 LINC00472 LINC00506 LINC00517 LINC00570 LINC00574 LINC00609 LINC00620 LINC00629 LINC00652 LINC00662 LINC00664 LINC00665 LINC00667 LINC00670 LINC00680 LINC00839 LINC00853 LINC00857 LINC00863 LINC00877 LINC00881 LINC00886 LINC00910 LINC00937
LINC01003 LINC01010 LINC01011 LINC01089 LINC01111 LINC01116 LINC01124 LINC01126 LINC01128 LINC01132 LINC01140 LINC01144 LINC01149 LINC01194 LINC01234 LINC01271 LINC01275 LINC01285 LINC01305 LINC01322 LINC01336 LINC01353 LINC01359 LINC01409 LINC01411
LINC01426 LINC01431 LINC01465 LINC01511 LINC01531 LINC01547 LINC01558 LINC01563 LINC01567 LINC01569 LINC01572 LINC01586 LINC01600 LINC01623 LINC01629 LINC01635 LINC01664 LINC01730 LINC01775 LINC01778 LINC01844 LINC01852 LINC01864 LINC01902 LINC01910
LINC01915 LINC01972 LINC02015 LINC02018 LINC02028 LINC02098 LINC02112 LINC02166 LINC02168 LINC02202 LINC02210 LINC02210-CRHR1 LINC02236 LINC02256 LINC02284 LINC02321 LINC02331 LINC02352 LINC02356 LINC02372 LINC02453 LINC02482 LINC02541 LINC02569 LINC02593
LINC02608 LINC02609 LINC02610 LINC02614 LINC02709 LINC02733 LINC02762 LINC02777 LINC02803 LINC02831 LINC02843 LINC02846 LINC02872 LINC02889 LINC02901 LINC02944 LINC02980 LINC02981 LINC02983 LINC02985 LINC02987 LINC03011 LINC03013 LINC03050 LINC03051
LINC03052 LINC03099 LINC03100 LINC03143 LINC03146 LINGO1 LIPA LIPC-AS1 LIPE LIPT2-AS1 LITATS1 LIX1L LIX1L-AS1 LLPH LLPH-DT LMAN1 LMAN2L LMBR1 LMBR1L LMBRD1 LMBRD2 LMCD1 LMF1 LMF2 LMNA
LMNB1 LMNB1-DT LMNB2 LMNTD2 LMO1 LMO4 LMOD1 LMTK2 LNC-LBCS LNCATV LNCOC1 LNP1 LNPEP LNPK LNX1 LNX2 LOC100130612 LOC100287808 LOC100289230 LOC100419928 LOC100420647 LOC100422398 LOC100422399 LOC100422497 LOC100505942
LOC100507250 LOC100652758 LOC100996437 LOC100996660 LOC101926907 LOC101927269 LOC101927344 LOC101927495 LOC101927572 LOC101927588 LOC101927661 LOC101927687 LOC101927702 LOC101927708 LOC101927993 LOC101928188 LOC101928295 LOC101928450 LOC101928796 LOC101929270 LOC101929408 LOC101929470 LOC101929494 LOC101929566 LOC101929609
LOC102723324 LOC102723708 LOC102724087 LOC102724135 LOC102724159 LOC105369167 LOC105369728 LOC105369885 LOC105370024 LOC105370061 LOC105370103 LOC105370532 LOC105370645 LOC105370777 LOC105370792 LOC105370921 LOC105371062 LOC105371083 LOC105371240 LOC105371430 LOC105371789 LOC105371956 LOC105372295 LOC105372430 LOC105372480
LOC105372705 LOC105372988 LOC105373974 LOC105374655 LOC105374974 LOC105376060 LOC105376292 LOC105376805 LOC105376944 LOC105377134 LOC105378482 LOC107984399 LOC107984643 LOC107984948 LOC107985020 LOC107985101 LOC107985532 LOC107985876 LOC107986277 LOC124900193 LOC124900217 LOC124900268 LOC124900275 LOC124900316 LOC124900339
LOC124900372 LOC124900439 LOC124900637 LOC124901355 LOC124901405 LOC124901582 LOC124902280 LOC124902769 LOC124903031 LOC124903629 LOC124903667 LOC124903670 LOC124903852 LOC124903931 LOC124904048 LOC124904411 LOC124904695 LOC124904795 LOC124904890 LOC124904917 LOC124905119 LOC124906209 LOC124906712 LOC124906892 LOC124907725
LOC124907890 LOC127814295 LOC283683 LOC375196 LOC388282 LOC729732 LOC730098 LOC730668 LOH12CR2 LONP1 LONP2 LONRF1 LOX LOXL3 LPAR1 LPCAT1 LPCAT2 LPCAT3 LPCAT4 LPGAT1 LPGAT1-AS1 LPIN1 LPIN2 LPIN3 LPXN
LRAT LRATD1 LRATD2 LRBA LRCH1 LRCH3 LRCH4 LRCOL1 LRFN3 LRFN4 LRGUK LRIG1 LRIG3 LRIG3-DT LRP1 LRP10 LRP11 LRP12 LRP2BP LRP3 LRP4-AS1 LRP5L LRP6 LRPAP1 LRPPRC
LRR1 LRRC14 LRRC2-AS1 LRRC20 LRRC23 LRRC27 LRRC28 LRRC3-DT LRRC34 LRRC37A3 LRRC37A6P LRRC37B LRRC4 LRRC40 LRRC41 LRRC42 LRRC45 LRRC46 LRRC47 LRRC49 LRRC51 LRRC57 LRRC58 LRRC59 LRRC63
LRRC71 LRRC73 LRRC75A LRRC75B LRRC8A LRRC8B LRRC8C LRRC8C-DT LRRC8E LRRC9 LRRCC1 LRRFIP1 LRRFIP2 LRRIQ3 LRRK1 LRSAM1 LRWD1 LSM1 LSM11 LSM12 LSM14A LSM14B LSM2 LSM3 LSM4
LSM5 LSM6 LSM7 LSM8 LSP1 LSP1P4 LSR LTA4H LTAP1 LTB4R LTBP1 LTBP2 LTBP3 LTBP4 LTN1 LUC7L LUC7L2 LUC7L3 LUCAT1 LURAP1 LURAP1L-AS1 LUZP1 LXN LY6K LY6S-AS1
LYL1 LYN LYNX1 LYPD3 LYPD5 LYPD6 LYPLA2 LYPLAL1 LYPLAL1-DT LYRM1 LYRM2 LYRM4 LYRM7 LYRM9 LYSET LYSMD1 LYSMD2 LYSMD3 LYST LZIC LZTR1 LZTS1 LZTS2 LZTS3 M1AP
M6PR MACF1 MACIR MACROD1 MACROH2A1 MAD1L1 MAD2L1 MAD2L1BP MAD2L2 MADCAM1 MADD MAEA MAEL MAF1 MAFA MAFB MAFG MAFK MAFTRR MAGEB2 MAGED1 MAGEF1 MAGI1 MAGI2-AS3 MAGI3
MAGIX MAGOH MAGOH-DT MAGOHB MAIP1 MAJIN MAK MAK16 MALAT1 MALSU1 MALT1 MALT1-AS1 MAML1 MAML3 MAMSTR MAN1A1 MAN1A2 MAN1C1 MAN2A1 MAN2A2 MAN2B2 MAN2C1 MANBAL MANEA MANEA-DT
MANEAL MANF MANSC1 MAP1A MAP1LC3A MAP1LC3B MAP2 MAP2K1 MAP2K2 MAP2K3 MAP2K4P1 MAP2K5 MAP2K5-DT MAP2K6 MAP2K7 MAP3K10 MAP3K11 MAP3K12 MAP3K13 MAP3K14 MAP3K2 MAP3K20 MAP3K3 MAP3K4 MAP3K5
MAP3K6 MAP3K7 MAP3K7CL MAP3K8 MAP4 MAP4K1 MAP4K2 MAP4K4 MAP4K5 MAP7-AS1 MAP7D1 MAP9 MAPDA MAPK1 MAPK13 MAPK14 MAPK1IP1L MAPK3 MAPK6 MAPK6-DT MAPK7 MAPK8 MAPK8IP2 MAPK8IP3 MAPK9
MAPK9-DT MAPKAP1 MAPKAPK5 MAPKAPK5-AS1 MAPKBP1 MAPRE2 MAPRE3 MAPT MARCHF10 MARCHF2 MARCHF3 MARCHF4 MARCHF5 MARCHF6 MARCHF7 MARCHF8 MARCKSL1 MARF1 MARK2 MARK3 MARK4 MARS1 MARVELD1 MAST1 MAST2
MAST4 MASTL MAT2A MAT2B MATCAP2 MATN1-AS1 MATN4 MATR3 MAU2 MAZ MB MBD1 MBD2 MBD3 MBD3L1 MBD4 MBD5 MBD6 MBIP MBL1P MBLAC2 MBNL1 MBOAT1 MBOAT2 MBOAT7
MBP MBTD1 MBTPS1 MBTPS2 MC4R MC5R MCAM MCAT MCC MCCC1 MCCC2 MCEE MCF2L2 MCFD2 MCIDAS MCL1 MCM10 MCM2 MCM3 MCM3AP MCM4 MCM5 MCM6 MCM7 MCM8
MCM8-AS1 MCM9 MCMBP MCMDC2 MCOLN1 MCPH1 MCPH1-DT MCRIP2 MCRS1 MCTS1 MCTS2 MCU MCUB MDC1 MDGA1 MDH1 MDH1B MDM2 MDM4 MDN1 MDP1 ME2 ME3 MEA1 MEAF6
MEAK7 MECOM MECP2 MECR MED1 MED10 MED12L MED13 MED13L MED14 MED15 MED16 MED17 MED18 MED19 MED20 MED21 MED22 MED23 MED24 MED26 MED27 MED28 MED29 MED30
MED31 MED4 MED6 MED7 MED8 MED9 MEF2A MEF2D MEGF8 MEGF9 MEI1 MEIOB MEIS1 MEIS2 MELK MELTF-AS1 MEMO1P4 MEN1 MEOX2 MEPCE MERTK MESD MESP1 MET METAP1
METAP1D METAP2 Metazoa_SRP METRNL METTL1 METTL14-DT METTL15 METTL17 METTL18 METTL21A METTL22 METTL23 METTL25 METTL25B METTL26 METTL27 METTL2A METTL2B METTL3 METTL4 METTL5 METTL6 METTL8 METTL9 MEX3A
MEX3B MEX3C MEX3D MFAP1 MFF MFF-DT MFGE8 MFHAS1 MFN1 MFN2 MFNG MFSD1 MFSD11 MFSD12 MFSD2A MGAT1 MGAT2 MGAT3 MGAT4B MGAT5 MGAT5B MGC16275 MGME1 MGP MGRN1
MGST1 MGST3 MHENCR MIA2 MIA2-AS1 MIA3 MIATNB MIB1 MIB2 MICA MICAL1 MICAL3 MICALL1 MICALL2 MICB MICOS10 MICOS13 MICU1 MICU2 MID1 MIDEAS MIDN MIEF2 MIEN1 MIER1
MIER2 MIER3 MIF4GD MIF4GD-DT MIGA1 MIGA2 MIIP MILIP MIMS1 MIMS2 MINCR MINDY1 MINDY2 MINDY2-DT MINDY3 MINK1 MINPP1 MIOS MIPEP MIPEPP3 MIR1249 MIR1258 MIR1288 MIR1289-1 MIR1302-3
MIR130AHG MIR132 MIR153-1 MIR1538 MIR155HG MIR17HG MIR181A2HG MIR1915 MIR193A MIR193BHG MIR199A1 MIR210 MIR210HG MIR2113HG MIR218-1 MIR22HG MIR301B MIR30A MIR3143 MIR3154 MIR3178 MIR3180-4 MIR3180-5 MIR3181 MIR3188
MIR3189 MIR3190 MIR320A MIR3611 MIR3613 MIR3659HG MIR3661 MIR3663 MIR3678 MIR3684 MIR378A MIR3912 MIR3913-1 MIR3928 MIR3936HG MIR3975 MIR4425 MIR4453HG MIR4470 MIR4479 MIR449C MIR4512 MIR4515 MIR4522 MIR4525
MIR4530 MIR4634 MIR4664 MIR4672 MIR4674 MIR4690 MIR4710 MIR4716 MIR4727 MIR4734 MIR4757 MIR4767 MIR4999 MIR5091 MIR5188 MIR548AL MIR548AW MIR548H3 MIR5588 MIR5695 MIR5708 MIR616 MIR638 MIR6512 MIR6781
MIR6790 MIR6853 MIR7-3 MIR7-3HG MIR7155 MIR760 MIR7845 MIR7974 MIR933 MIR99AHG MIRLET7I MIRLET7IHG MIS12 MIS18BP1 MISFA MISO1 MISP3 MITD1 MITF MIX23 MKI67 MKKS MKLN1 MKLN1-AS MKNK1
MKNK2 MKRN1 MKRN2 MKRN3 MKX MLEC MLF1 MLF1-DT MLF2 MLH1 MLH3 MLLT1 MLLT10 MLLT3 MLLT6 MLST8 MLX MLXIP MLXIPL MMAB MMACHC MMD MME MMP10 MMP11
MMP16 MMP17 MMS19 MMS22L MMUT MN1 MNAT1 MND1 MNMIP1 MNS1 MNT MNX1 MOB3A MOB4 MOCS2 MOCS2-DT MOCS3 MON1A MON1B MORC2 MORC3 MORF4L1 MORF4L2 MORN1 MORN5
MOSPD2 MPC1 MPC2 MPDU1 MPDU1-AS1 MPDZ MPG MPHOSPH10 MPHOSPH6 MPHOSPH8 MPHOSPH9 MPI MPLKIP MPND MPP2 MPP3 MPPE1 MPRIP MPV17L2 MPZL3 MRAP2 MRAS MRC2 MRE11 MRFAP1
MRFAP1L2 MRGBP MRGPRF MRGPRG-AS1 MRM1 MRM2 MRM3 MRNIP MRNIP-DT MRO MROH1 MROH5 MROH6 MROH8 MRPL1 MRPL10 MRPL11 MRPL12 MRPL13 MRPL14 MRPL15 MRPL17 MRPL18 MRPL2 MRPL20
MRPL20-AS1 MRPL21 MRPL24 MRPL27 MRPL28 MRPL3 MRPL30 MRPL32 MRPL33 MRPL34 MRPL35 MRPL36 MRPL37 MRPL38 MRPL39 MRPL4 MRPL40 MRPL42 MRPL43 MRPL44 MRPL45 MRPL46 MRPL47 MRPL48 MRPL49
MRPL51 MRPL54 MRPL55 MRPL57 MRPL58 MRPS10 MRPS11 MRPS12 MRPS14 MRPS15 MRPS16 MRPS17 MRPS18A MRPS18C MRPS2 MRPS21 MRPS23 MRPS24 MRPS25 MRPS26 MRPS27 MRPS28 MRPS30 MRPS30-DT MRPS31
MRPS31P5 MRPS34 MRPS35 MRPS5 MRPS6 MRPS7 MRPS9-AS1 MRS2 MRTFA MRTFB MSANTD2 MSANTD2-AS1 MSC MSC-AS1 MSH2 MSH3 MSH5 MSH5-SAPCD1 MSH6 MSI2 MSL1 MSL2 MSL3 MSMO1 MSN
MST1R MSTO1 MSX1 MSX2 MT-ATP6 MT-ATP8 MT-TK MT-TS1 MT1X MT2A MTA1 MTA2 MTA3 MTAP MTARC2 MTATP6P2 MTBP MTCH1 MTCH2 MTCL1 MTCL2 MTCO3P12 MTCO3P22 MTCP1 MTDH
MTERF1 MTERF2 MTERF3 MTERF4 MTF1 MTF2 MTFMT MTFP1 MTFR1 MTFR2 MTG1 MTG2 MTHFD1 MTHFD1L MTHFD2 MTHFD2L MTHFR MTHFS MTHFSD MTIF2 MTIF3 MTLN MTMR10 MTMR12 MTMR14
MTMR2 MTMR4 MTMR9 MTMR9LP MTNAP1 MTND5P11 MTO1 MTOR MTPAP MTPN MTR MTRES1 MTREX MTRF1 MTRF1L MTRFR MTRR MTSS1 MTSS2 MTTP MTURN MTX2 MTX3 MUC1 MUC12-AS1
MUCL1 MUL1 MUS81 MUTYH MVB12A MVD MVK MXD1 MXD3 MXD4 MXI1 MXRA7 MXRA8 MYADM MYB MYBBP1A MYBL1 MYBL2 MYC MYCBP MYCBP2 MYCBP2-AS1 MYCL-AS1 MYD88 MYG1
MYH10 MYH11 MYH9 MYH9-DT MYL11 MYL12-AS1 MYL12A MYL12B MYL5 MYL6 MYL6B MYLIP MYLK MYNN MYO18A MYO19 MYO1C MYO1E MYO5A MYO5B MYO7A MYO9A MYO9B MYOCD MYOM3
MYORG MYPOP MYRIP MYSM1 MZT1 MZT2A MZT2B N4BP1 N4BP2 N4BP3 NAA10 NAA16 NAA20 NAA25 NAA35 NAA38 NAA40 NAA50 NAA50P2 NAA60 NAA80 NAAA NAALAD2 NAALADL2 NAB1
NABP1 NABP2 NACA NADK NADK2 NAE1 NAF1 NAGA NAGK NAGLU NAGPA NAGPA-AS1 NAIF1 NALT1 NAMPT NAMPT-AS1 NANOS1 NANOS3 NANP NANS NAP1L1 NAP1L4 NAPA NAPEPLD NAPG
NAPRT NARF NARF-AS2 NARS1 NAT14 NAT9 NATD1 NAV2 NAXE NBDY NBEAL1 NBEAL2 NBN NBPF1 NBPF11 NBPF12 NBPF15 NBPF25P NBPF3 NBPF9 NBR1 NBR2 NCAPD2 NCAPD3 NCAPG
NCAPG2 NCAPH NCAPH2 NCBP1 NCBP2 NCBP2AS2 NCBP2L NCBP3 NCEH1 NCF2 NCK1 NCK1-DT NCK2 NCKAP5L NCKIPSD NCOA1 NCOA2 NCOA4 NCOA5 NCOA7 NCOR2 NCR3LG1 NDC1 NDC80 NDE1
NDFIP1 NDFIP2 NDFIP2-AS1 NDOR1 NDRG1 NDRG2 NDRG3 NDST1 NDST2 NDST3 NDUFA10 NDUFA11 NDUFA12 NDUFA13 NDUFA3 NDUFA6 NDUFA6-DT NDUFA8 NDUFA9 NDUFAB1 NDUFAF1 NDUFAF2 NDUFAF5 NDUFAF6 NDUFAF7
NDUFAF8 NDUFB1 NDUFB10 NDUFB2 NDUFB3 NDUFB4 NDUFB5 NDUFB6 NDUFB7 NDUFB8 NDUFB9 NDUFC1 NDUFC2 NDUFC2-KCTD14 NDUFS1 NDUFS2 NDUFS3 NDUFS5 NDUFS7 NDUFS8 NDUFV1 NDUFV1-DT NDUFV2 NDUFV2-AS1 NDUFV3
NEAT1 NECAB2 NECAB3 NECAP1 NECAP2 NECTIN1 NECTIN2 NECTIN3 NEDD4 NEDD4L NEDD8 NEDD8-MDP1 NEK1 NEK10 NEK11 NEK2 NEK2-DT NEK3 NEK4 NEK5 NEK6 NEK7 NEK8 NEK9 NELFA
NELFB NELFCD NELFE NEMP1 NEMP2 NEMP2-DT NENF NEO1 NES NET1 NETO2 NEU1 NEURL1B NEURL2 NEURL4 NF2 NFASC NFAT5 NFATC2 NFATC2IP NFATC3 NFATC4 NFE2L1 NFE2L1-DT NFE2L2
NFIA NFIB NFIC NFIX NFKB1 NFKB2 NFKBIA NFKBIB NFKBID NFKBIL1 NFKBIZ NFS1 NFU1 NFX1 NFXL1 NFYA NFYB NFYC NGDN NGEF NGF NGFR NGLY1 NGRN NHEJ1
NHERF1 NHLRC2 NHLRC3 NHP2 NHSL1 NHSL3 NIBAN2 NIBAN3 NICN1 NICOL1 NID1 NIF3L1 NINJ1 NIP7 NIPA1 NIPA2 NIPAL1 NIPAL3 NIPBL NIPSNAP2 NIPSNAP3A NIPSNAP3B NISCH NIT2 NKAIN1
NKAIN2 NKAIN4 NKAPD1 NKAPP1 NKD2 NKIRAS1 NKIRAS2 NKPD1 NKTR NKX3-1 NKX3-2 NLE1 NLGN2 NLK NLN NLRC5 NLRP14 NLRX1 NMD3 NME1 NME1-NME2 NME2 NME3 NME4 NME6
NME7 NME9 NMNAT1 NMRAL1 NMT1 NMUR1 NOA1 NOB1 NOC2L NOC2LP1 NOC3L NOC4L NOD1 NOG NOL10 NOL11 NOL3 NOL4L NOL6 NOL7 NOL8 NOL9 NOLC1 NOM1 NOMO3
NONO NOP10 NOP14 NOP16 NOP53 NOP56 NOP58 NOPCHAP1 NOS3 NOSIP NOTCH1 NOTUM NOX5 NOXA1 NOXO1 NPAS1 NPAS3 NPAT NPC1 NPC2 NPDC1 NPEPPS NPEPPSP1 NPHP1 NPHP4
NPHS1 NPLOC4 NPM1 NPM3 NPPB NPR1 NPR3 NPRL2 NPRL3 NPTN NPTX1 NPTXR NPW NQO1 NQO1-DT NQO2 NQO2-AS1 NR1D1 NR1D2 NR1H2 NR1H3 NR1H4 NR1I2 NR2C1 NR2C2
NR2C2AP NR2E3 NR2F1-AS1 NR2F2 NR2F2-AS1 NR2F6 NR3C1 NR3C2 NR4A1 NR4A2 NR4A3 NR5A2 NR6A1 NRARP NRBP1 NRBP2 NRDC NRDE2 NREP NRF1 NRG1 NRG4 NRGN NRIP1 NRN1L
NRP1 NRP2 NRSN2-AS1 NRXN2 NRXN3 NSA2 NSD1 NSD2 NSD3 NSFL1C NSG2 NSL1 NSMAF NSMCE1 NSMCE1-DT NSMCE2 NSMCE3 NSMCE4A NSMF NSRP1 NSUN2 NSUN3 NSUN4 NSUN5 NSUN6
NT5C NT5C1A NT5C3A NT5DC1 NT5DC3 NT5E NT5M NTAN1 NTAQ1 NTHL1 NTM NTMT1 NTN4 NTNG2 NTPCR NTRK1 NUAK1 NUB1 NUBP1 NUBP2 NUBPL NUCB1 NUCB2 NUCKS1 NUCLEOLIN
NUDC NUDCD1 NUDCD2 NUDCD3 NUDT1 NUDT16 NUDT16-DT NUDT16L1 NUDT18 NUDT2 NUDT21 NUDT22 NUDT3 NUDT4 NUDT5 NUDT6 NUDT8 NUDT9 NUF2 NUFIP1 NUFIP2 NUMA1 NUMBL NUP107 NUP133
NUP155 NUP160 NUP188 NUP205 NUP210 NUP214 NUP35 NUP42 NUP43 NUP50 NUP50-DT NUP54 NUP58 NUP62 NUP85 NUP88 NUP93 NUP93-DT NUP98 NUPR1 NUSAP1 NUTF2 NUTM1 NUTM2A-AS1 NVL
NXF1 NXN NXPE3 NXPH3 NXT1 NXT2 NYAP1 OARD1 OAS3 OAT OAZ1 OBI1 OCEL1 OCIAD1 OCRL ODAD1 ODAD3 ODAD4 ODC1 ODF2 ODR4 OFD1 OGA OGDHL OGFOD1
OGFOD2 OGFOD3 OGFR OGFRL1 OGG1 OGT OIP5 OIP5-AS1 OLA1 OLFM2 OMA1 ONECUT1 ONECUT2 OPA1 OPHN1 OPN3 OPRL1 OPTN ORAI1 ORAI2 ORC1 ORC2 ORC3 ORC4 ORC5
ORC6 ORMDL1 ORMDL2 OS9 OSBP2 OSBPL10 OSBPL1A OSBPL5 OSBPL6 OSBPL7 OSBPL8 OSCAR OSCP1 OSER1 OSER1-DT OSGEPL1 OSGEPL1-AS1 OSGIN1 OSGIN2 OSMR OSR1 OSR2 OST4 OSTC OSTM1
OTUB2 OTUD1 OTUD3 OTUD4 OTUD6B OTUD6B-AS1 OTUD7A OTUD7B OTULIN OTULIN-DT OTX1 OVCA2 OXA1L OXA1L-DT OXCT1 OXGR1 OXLD1 OXNAD1 OXSM OXSR1 OXTR P2RX4 P2RX6 P3H2 P3H2-AS1
P3H3 P3H4 P4HA2 P4HA3 P4HB PA2G4 PAAF1 PABIR1 PABIR2 PABPC1 PABPC4 PABPN1 PACRG PACRGL PACS1 PACS2 PACSIN2 PACSIN3 PAF1 PAFAH1B1 PAFAH1B2 PAFAH1B3 PAFAH2 PAH PAICS
PAIP2 PAIP2B PAK1 PAK1IP1 PAK4 PALB2 PALLD PALS1 PALS2 PAM PAM16 PAN2 PAN3 PANK1 PANK1-AS1 PANK2 PANK3 PANK4 PAOX PAPOLA PAPSS1 PAQR3 PAQR4 PAQR8 PAQR9
PAQR9-AS1 PARAIL PARD6A PARD6B PARG PARGP1 PARK7 PARL PARN PARP1 PARP10 PARP11 PARP12 PARP14 PARP16 PARP2 PARP3 PARP4 PARP6 PARS2 PASK PATL1 PATL1-DT PATL2 PATZ1
PAWR PAWRP1 PAXBP1 PAXIP1 PAXIP1-DT PBK PBRM1 PBX1 PBX3 PBX4 PC PCBD1 PCBD2 PCBP2 PCBP3 PCBP4 PCCA PCCB PCDH7 PCDH9 PCDHGA10 PCDHGA2 PCDHGC3 PCED1A PCF11
PCGF2 PCGF3 PCGF3-AS1 PCGF5 PCGF6 PCID2 PCK2 PCLAF PCM1 PCMT1 PCMTD2 PCNA PCNP PCNT PCNX1 PCNX3 PCOLCE PCP4 PCSK1 PCSK4 PCSK6 PCSK7 PCTP PCYOX1 PCYOX1L
PCYT1A PCYT2 PDAP1 PDCD10 PDCD11 PDCD2 PDCD2L PDCD4 PDCD5 PDCD6 PDCD6IPP2 PDCD7 PDCL PDCL3 PDE2A PDE2A-AS1 PDE3B PDE4A PDE4C PDE4DIP PDE5A PDE6D PDE7A PDE8A PDF
PDGFA PDGFB PDGFRA PDHX PDIA3 PDIA4 PDIA5 PDIA6 PDIK1L PDK1 PDK2 PDK3 PDK4 PDLIM1 PDLIM3 PDLIM7 PDP1 PDP2 PDPK1 PDPR PDPR2P PDRG1 PDS5A PDS5B PDSS1
PDSS2 PDXDC1 PDXK PDXP PDXP-DT PDZD11 PDZD2 PDZD7 PDZD8 PDZD9 PEAK1 PEBP4 PECR PEDS1 PEDS1-UBE2V1 PEF1 PELI1 PELI3 PELO-AS1 PELP1 PELP1-DT PEMT PER2 PER3 PES1
PET100 PEX1 PEX10 PEX11A PEX11G PEX12 PEX13 PEX14 PEX16 PEX19 PEX2 PEX26 PEX3 PEX39 PEX7 PFAS PFDN1 PFDN4 PFDN5 PFDN6 PFKFB3 PFKFB3-AS1 PFKFB4 PFKL PFKM
PFKP PFN1 PFN2 PFN4 PGAM1 PGAM5 PGAP1 PGAP2 PGAP3 PGAP4 PGAP6 PGBD1 PGBD2 PGBD4 PGD PGK1 PGLS PGLS-DT PGM1 PGM2 PGM2L1 PGM5P2 PGP PGPEP1 PGRMC2
PGS1 PHACTR2 PHACTR4 PHAF1 PHAX PHB1 PHB2 PHC1 PHC2 PHC3 PHETA1 PHF1 PHF10 PHF11 PHF12 PHF13 PHF14 PHF19 PHF2 PHF20 PHF20L1 PHF21A PHF23 PHF3 PHF5A
PHF6 PHF7 PHF8 PHGDH PHIP PHKA1 PHKB PHKG2 PHLDA1 PHLDA2 PHLDA3 PHLDB1 PHLPP1 PHLPP2 PHOSPHO1 PHOSPHO2 PHPT1 PHRF1 PHTF1 PHTF2 PHYH PI4K2A PI4K2B PI4KA PIANP
PIAS1 PIAS2 PIAS4 PIBF1 PICALM PICK1 PIDD1 PIERCE1 PIERCE2 PIEZO1 PIEZO2 PIF1 PIGB PIGBOS1 PIGC PIGF PIGG PIGH PIGL PIGM PIGP PIGQ PIGT PIGU PIGV
PIGW PIGX PIGZ PIH1D1 PIH1D2 PIK3C2B PIK3C3 PIK3CA PIK3CA-DT PIK3CB PIK3IP1 PIK3R1 PIK3R2 PIK3R3 PIK3R4 PIKFYVE PIM1 PIM3 PIMREG PIN1 PIN1-DT PIN4 PINK1 PINX1 PIP4K2A
PIP4K2B PIP4K2C PIP4P1 PIP4P2 PIP5K1A PIP5K1B PIP5KL1 PIPOX PIR PISD PITHD1 PITPNA-AS1 PITPNC1 PITPNM1 PITRM1 PITX1 PITX3 PIWIL2 PIWIL4-AS1 PJA2 PJVK PKD1 PKD1P6 PKD2 PKD2L2
PKDCC PKIG PKM PKMYT1 PKN1 PKN2 PKN3 PKNOX1 PKP4 PLA2G12A PLA2G15 PLA2G4C PLA2G4D PLA2G6 PLAAT3 PLAC9 PLAG1 PLAGL2 PLAT PLAU PLAUR PLBD2 PLCB3 PLCD1 PLCD3
PLCE1 PLCG1 PLCG1-AS1 PLCH1 PLCL1 PLCXD1 PLCXD2 PLD1 PLD2 PLD3 PLD6 PLEC PLEKHA1 PLEKHA2 PLEKHA3 PLEKHA8 PLEKHA8P1 PLEKHB2 PLEKHF1 PLEKHF2 PLEKHG2 PLEKHG3 PLEKHG4 PLEKHG5 PLEKHG7
PLEKHH3 PLEKHJ1 PLEKHM1 PLEKHM3 PLEKHO1 PLGRKT PLIN5 PLK1 PLK2 PLK3 PLK4 PLLP PLOD1 PLOD3 PLPBP PLPP1 PLPP3 PLPP5 PLRG1 PLS1 PLSCR1 PLSCR4 PLXDC1 PLXNA2 PLXNB1
PLXNC1 PM20D2 PMAIP1 PMEL PMEPA1 PMFBP1 PML PMM1 PMP22 PMPCA PMPCB PMS1 PMS2 PMS2CL PMS2P4 PNISR PNKD PNKP PNMT PNN PNN-AS1 PNO1 PNP PNPLA2 PNPLA6
PNPLA7 PNPLA8 PNPO PNPT1 PNRC1 PNRC1-DT POC1A POC1B-GALNT4 POC5 PODNL1 PODXL POFUT1 POFUT2 POFUT3 POGK POGLUT3 POGZ POLA1 POLA2 POLD1 POLD2 POLD3 POLD4 POLDIP2 POLDIP3
POLE POLE2 POLE3 POLE4 POLH POLI POLK POLM POLQ POLR1A POLR1B POLR1C POLR1E POLR1F POLR1G POLR1H POLR1HASP POLR2B POLR2C POLR2D POLR2E POLR2F POLR2G POLR2H POLR2I
POLR2J POLR2J2 POLR2J2-UPK3BL1 POLR2J4 POLR2K POLR2L POLR2M POLR3B POLR3C POLR3D POLR3E POLR3F POLR3G POLR3H POLR3K POM121 POM121C POMGNT1 POMGNT2 POMK POMT1 POMT2 POMZP3 POP4 POP5
POP7 POPDC1 POPDC1-AS1 POR POT1 POU2F1 POU2F2 POU3F1 POU3F2 POU6F1 PPA1 PPAN PPAN-P2RY11 PPARA PPARD PPARG PPARGC1B PPAT PPCDC PPCS PPDPF PPEF1 PPFIA1 PPFIA3 PPFIA4
PPFIBP1 PPHLN1 PPIA PPIAP68 PPIB PPIC PPID PPIE PPIF PPIG PPIH PPIL1 PPIL2 PPIL3 PPIL6 PPIP5K2 PPM1A PPM1B PPM1D PPM1E PPM1F PPM1G PPM1J PPM1L PPM1M
PPME1 PPOX PPP1CA PPP1CB PPP1CC PPP1R10 PPP1R11 PPP1R12A PPP1R12B PPP1R12C PPP1R13B PPP1R13B-DT PPP1R13L PPP1R14B PPP1R14B-AS1 PPP1R15B PPP1R16A PPP1R18 PPP1R21 PPP1R37 PPP1R3B PPP1R3D PPP1R3E PPP1R3F PPP1R7
PPP1R8 PPP2CA PPP2CB PPP2R1A PPP2R1B PPP2R2D PPP2R3B PPP2R3C PPP2R5A PPP2R5B PPP2R5C PPP2R5D PPP3CA PPP3CC PPP3R1 PPP4R1 PPP4R2 PPP4R3A PPP4R3B PPP4R3B-DT PPP5C PPP5D1P PPP6C PPP6R1 PPP6R3
PPRC1 PPT1 PPT2 PPT2-EGFL8 PPTC7 PPWD1 PQBP1 PRADC1 PRANCR PRC1 PRCD PRCP PRDM1 PRDM10 PRDM10-DT PRDM15 PRDM16 PRDM2 PRDM4 PRDM5 PRDM6 PRDM8 PRDX1 PRDX2 PRDX5
PRDX6 PREB PRELID1 PRELID2 PRELID3A PRELID3B PREP PREX2 PRH1 PRH1-PRR4 PRICKLE1 PRICKLE3 PRIM1 PRIM2 PRIMPOL PRKAA1 PRKAB1 PRKAB1-AS1 PRKAB2 PRKACB PRKAG2 PRKAR1A PRKAR1B PRKAR2B PRKCA
PRKCD PRKCE PRKCH PRKCI PRKCQ PRKCQ-AS1 PRKCSH PRKCZ PRKDC PRKG1-AS1 PRKG2-AS1 PRKN PRKRA PRKRIP1 PRMT1 PRMT2 PRMT2IP PRMT3 PRMT5 PRMT5-DT PRMT7 PRNP PROCA1 PRODHLP PROKR1
PRORP PROS1 PROSER1 PROSER2 PROSER3 PRPF18 PRPF19 PRPF31 PRPF38A PRPF38B PRPF39 PRPF39-DT PRPF4 PRPF40A PRPF40B PRPF6 PRPS1 PRPS2 PRPSAP1 PRPSAP2 PRR11 PRR12 PRR14 PRR14L PRR15
PRR16 PRR3 PRR4 PRR5 PRR5-ARHGAP8 PRR5L PRRC1 PRRC2A PRRC2C PRRG2 PRRG4 PRRT1 PRRT2 PRRT3 PRSS27 PRSS30P PRSS35 PRSS48 PRSS56 PRTFDC1 PRTG PRUNE1 PRUNE2 PRXL2B PRXL2C
PSAT1 PSCA PSENEN PSIP1 PSMA1 PSMA2 PSMA2P3 PSMA3 PSMA4 PSMA5 PSMA6 PSMA7 PSMB10 PSMB3 PSMB6 PSMB7 PSMB8 PSMB9 PSMC1 PSMC2 PSMC3 PSMC3IP PSMC4 PSMC5 PSMD1
PSMD11 PSMD12 PSMD13 PSMD14 PSMD14-DT PSMD4 PSMD5 PSMD6 PSMD7 PSMD7-DT PSMD8 PSMD9 PSME2 PSME3 PSME3IP1 PSMF1 PSMG2 PSMG4 PSORS1C1 PSPH PSTK PTAR1 PTBP1 PTBP3 PTCD1
PTCD2 PTCD3 PTCH1 PTCHD4 PTDSS1 PTDSS2 PTEN PTER PTGDS PTGER1 PTGER2 PTGER4 PTGES PTGES2 PTGES2-DT PTGES3 PTGES3L PTGES3L-AARSD1 PTGFRN PTGIR PTGR1 PTGR2 PTGR3 PTH1R PTK2
PTK2B PTK6 PTK7 PTMA PTMS PTOV1 PTOV1-AS1 PTP4A1 PTP4A2 PTP4A3 PTPA PTPDC1 PTPMT1 PTPN1 PTPN11 PTPN12 PTPN14 PTPN18 PTPN2 PTPN21 PTPN23 PTPN23-DT PTPN4 PTPN7 PTPN9
PTPRA PTPRF PTPRG PTPRG-AS1 PTPRH PTPRJ PTPRK PTPRM PTPRN PTPRN2 PTPRS PTPRU PTRH1 PTRH2 PTRHD1 PTS PTTG1 PUDP PUF60 PUM1 PUM2 PUM3 PURA PURB PURG
PUS1 PUS10 PUS3 PUS7 PUS7L PUSL1 PVR PVT1 PWP1 PWWP2A PWWP3A PXDC1 PXDN PXK PXMP2 PXN-AS1 PXT1 PXYLP1 PYCR1 PYCR2 PYCR3 PYGB PYGL PYGO2 PYROXD1
PYROXD2 PYURF QARS1 QDPR QKI QNG1 QPCT QPCTL QRFPR QRICH1 QRSL1 QSER1 QTGAL QTMAN QTMAN-AS1 QTRT1 QTRT2 R3HCC1 R3HCC1L R3HDM1 R3HDM2 R3HDM2-DT RAB10 RAB11A RAB11B
RAB11B-AS1 RAB11FIP1 RAB11FIP2 RAB11FIP3 RAB11FIP4 RAB11FIP5 RAB12 RAB13 RAB14 RAB18 RAB1A RAB1B RAB21 RAB22A RAB23 RAB24 RAB26 RAB27A RAB27B RAB28 RAB29 RAB2A RAB2B RAB30 RAB30-DT
RAB32 RAB33B RAB33B-AS1 RAB35 RAB35-AS1 RAB37 RAB39A RAB3B RAB3C RAB3D RAB3IL1 RAB3IP RAB3IP-DT RAB40B RAB40C RAB4A RAB4A-AS1 RAB4B RAB5A RAB5B RAB5C RAB5IF RAB6A RAB6B RAB8A
RAB9A RABAC1 RABEP1 RABEP2 RABGAP1 RABGAP1L RABGAP1L-DT RABGEF1 RABGGTA RABL2B RABL3 RABL6 RAC1 RAC3 RACGAP1 RACK1 RAD1 RAD17 RAD18 RAD21 RAD21-AS1 RAD23A RAD23B RAD51 RAD51-AS1
RAD51AP1 RAD51B RAD51C RAD51D RAD52 RAD54B RAD54L RAD9A RAD9B RADIL RAE1 RAET1K RAET1L RAF1 RAG1 RAI1 RAI14 RALBP1 RALGAPA1 RALGAPA2 RALGAPB RALGDS RALGPS1 RALY RAMAC
RAMP1 RAN RANBP1 RANBP10 RANBP2 RANBP3 RANBP3-DT RANBP6 RANBP9 RANGRF RAP1A RAP1B RAP1GAP RAP1GDS1 RAP2A RAP2B RAPGEF1 RAPGEF3 RAPGEF5 RAPGEF6 RAPGEFL1 RAPH1 RARA RARRES1 RARRES2
RARS1 RARS2 RASA1 RASA3 RASAL1 RASAL2 RASAL2-AS1 RASD1 RASGEF1B RASGEF1C RASGRP1 RASGRP2 RASGRP3 RASIP1 RASL10B RASL11A RASL11B RASSF1 RASSF3 RASSF4 RASSF5 RASSF7 RAVER1 RAVER2 RB1
RB1-DT RB1CC1 RBAK RBAK-RBAKDN RBBP4 RBBP5 RBBP6 RBBP7 RBBP8 RBCK1 RBFA RBFOX2 RBIS RBKS RBL1 RBL2 RBM11P1 RBM12B RBM12B-DT RBM14 RBM14-RBM4 RBM15 RBM15-AS1 RBM15B RBM17
RBM19 RBM22 RBM23 RBM25 RBM26 RBM26-AS1 RBM27 RBM27-POU4F3 RBM28 RBM34 RBM38 RBM4 RBM42 RBM43 RBM45 RBM47 RBM48 RBM4B RBM5 RBM6 RBM8A RBMS1 RBMX RBMXL1 RBP5
RBPJ RBPJL RBSN RC3H1-DT RC3H2 RCAN1 RCAN3 RCBTB1 RCBTB2 RCC1 RCC2 RCCD1 RCE1 RCHY1 RCL1 RCN1 RCN2 RCN3 RCOR1 RCOR3 RCSD1 RDH10 RDH10-AS1 RDH11 RDH13
RDH14 RDH5 RDM1 RDM1P5 RDX RECQL RECQL4 RECQL5 REEP2 REEP3 REEP5 REEP6 REL REL-DT RELA RELB RELL1 RELL2 RELN RELT REPIN1 RER1 RERE RERG RERGL
